Organism: Caenorhabditis elegans
Source: WormEnrichr library GO Biological Process 2018
Set type: genes annotated to a Gene Ontology biological process

Genes (12):
abcx-1, chup-1, ncr-1, ncr-2, wht-1, wht-2, wht-3, wht-4, wht-5, wht-6, wht-7, wht-8

Gene list: cholesterol transport (GO:0030301)
